Organism: Bos taurus
Source: Gene Ontology annotations
Aspect: cellular component
Evidence codes: IBA biological aspect of ancestor; IDA direct assay; IEA electronic annotation; ISS sequence or structural similarity

Genes annotated directly (5):
- CD79A (CD79a molecule): located in, ISS; IEA
- GJA1 (gap junction protein alpha 1): located in, ISS
- LDLR (low density lipoprotein receptor): located in, IDA PMID:19065317
- TPT1 (tumor protein, translationally-controlled 1): located in, ISS
- ZP2 (zona pellucida glycoprotein 2): located in, IEA; ISS

Genes annotated directly: located in, IEA (14):
APOE, ARAP1, CD63, CD74, ECPAS, G5E5G7, LAMP1, LRAT, NEDD4L, PMEL, PRKAR1A, PRKAR1B, SORL1, STEAP3

Genes annotated directly: is active in, IBA (14):
- SFTPB (surfactant protein B)
- CHMP5
- E1BEZ9
- MBL2 (mannose binding lectin 2)
- CHMP4A
- CL43 (collectin-43)
- MBL1 (mannose binding lectin 1)
- CL46 (collectin -46)
- CHMP3
- SFTPA1 (surfactant protein A1)
- VTA1 (vesicle trafficking 1)
- CHMP1B
- SFTPD (surfactant protein D)
- CHMP2B

Further genes annotated to more specific terms (14):
- LRRK2 (leucine rich repeat kinase 2)
- LAPTM4B (lysosomal protein transmembrane 4 beta)
- NSG1 (neuronal vesicle trafficking associated 1)
- CHMP4C
- CHMP6
- ATP13A2 (ATPase cation transporting 13A2)
- BLOC1S6 (biogenesis of lysosomal organelles complex 1 subunit 6)
- EGFR (epidermal growth factor receptor)
- TMEM9 (transmembrane protein 9)
- NSG2 (neuronal vesicle trafficking associated 2)
- A0ABI0NSB2
- F1MY67
- HGS (hepatocyte growth factor-regulated tyrosine kinase substrate)
- CD300LG (CD300 molecule like family member g)

GO term: multivesicular body
A type of endosome in which regions of the limiting endosomal membrane invaginate to form internal vesicles; membrane proteins that enter the internal vesicles are sequestered from the cytoplasm.
Identifier: GO:0005771
Synonyms: multivesicular endosome; MVB; MVE
Parent terms: is a late endosome
Child terms with annotated genes: multivesicular body membrane (18); multivesicular body, internal vesicle (7)
